Organism: Arabidopsis thaliana
Source: Gene Ontology annotations
Aspect: molecular function
Evidence codes: IBA biological aspect of ancestor; IEA electronic annotation

Genes annotated directly (1):
- ZEU1 (P-loop containing nucleoside triphosphate hydrolases superfamily protein): enables, IEA; IBA

GO term: dTMP kinase activity
Catalysis of the reaction: dTMP + ATP = dTDP + ADP.
Identifier: GO:0004798
Synonyms: thymidylate kinase activity
Parent terms: is a deoxynucleoside phosphate kinase activity, ATP as phosphate donor
